ifn-gamma
Homo sapiens, Harmonizome dataset Phosphosite Textmining Biological Term Annotations

Set type: biological term
Association: protein-biological term associations by occurrence of biological term in abstracts of publications describing phosphosite on protein
Measurement: association by text-mining

Genes (42):
AKT1, ATF1, CEBPB, CREB1, CTNNB1, EIF2AK2, EIF2S1, ELK1, EPRS1, GSK3B, H2AX, HNRNPL, IFNGR1, IKBKB, IL6ST, JAK1, JAK2, JUN, LRP6, MAP3K5, MAPK1, MAPK14, MAPK3, MAPK8, MAPK9,
MTOR, NFKBIA, POLR2A, PRKCD, PRKCE, PRKCQ, PTPN11, RELA, RPL13A, RPS6KB1, STAT1, STAT3, STAT4, STAT5A, TBX21, TXK, VIM
